GOBP_REGULATION_OF_NATURAL_KILLER_CELL_MEDIATED_IMMUNITY
Mus musculus, MSigDB 2026.2.Mm, GO biological process

regulation of natural killer cell mediated immunity

Exact source: GO:0002715

Members (73):
Ap1g1, Arrb2, Bid, Cadm1, Calhm6, Cd160, Cd226, Cd96, Ceacam1, Clec12b, Clec2d, Clnk, Crk, Crtam, Dpp4, Gfer, Gimap3, Gimap5, Grb2, H2-M3, H60b, Havcr2, Igf2, Il12a, Il12b,
Il18rap, Il21, Inpp5d, Klrb1, Klrb1a, Klrb1b, Klrb1c, Klrb1f, Klrc1, Klrc2, Klrc3, Klrd1, Klre1, Klri1, Klri2, Klrk1, Lag3, Lamp1, Lep, Lgals9, Nectin2, Nectin4, Pik3c3, Pik3r6, Pvr,
Raet1e, Rasgrp1, Rasgrp4, Serpinb9, Serpinb9b, Serpinb9c, Serpinb9d, Serpinb9e, Serpinb9f, Serpinb9g, Serpinb9h, Sh2d1a, Sh2d1b1, Sh2d1b2, Slamf6, Stat5a, Stat5b, Tap1, Tap2, Tgfb1, Tigit, Ulbp1, Vav1
